Organism: Mus musculus (genes given as human orthologs)
Source: Harmonizome dataset MPO Gene-Phenotype Associations
Set type: phenotype
Association: gene-phenotype associations from phenotyping studies of knockout mice
Measurement: association by various assays depending on phenotype

Genes (20):
- ABCB1 (ATP binding cassette subfamily B member 1)
- B2M (beta-2-microglobulin)
- CCL25 (C-C motif chemokine ligand 25)
- CCR10 (C-C motif chemokine receptor 10)
- CCR9 (C-C motif chemokine receptor 9)
- CD247 (CD247 molecule)
- CD8A (CD8 subunit alpha)
- CD8B (CD8 subunit beta)
- IKZF1 (IKAROS family zinc finger 1)
- IL15 (interleukin 15)
- IL15RA (interleukin 15 receptor subunit alpha)
- IL2 (interleukin 2)
- IL2RG (interleukin 2 receptor subunit gamma)
- IL7R (interleukin 7 receptor)
- ITK (IL2 inducible T cell kinase)
- LAT (linker for activation of T cells)
- LCK (LCK proto-oncogene, Src family tyrosine kinase)
- NCKAP1L (NCK associated protein 1 like)
- PTPRC (protein tyrosine phosphatase receptor type C)
- SIT1 (signaling threshold regulating transmembrane adaptor 1)

Gene set: abnormal mature gamma-delta t cell morphology
any structural anomaly of a mature T cell expressing an gamma-delta T cell receptor complex (Mammalian Phenotype Ontology, MP_0008344)
Link: http://www.informatics.jax.org/searches/Phat.cgi?id=MP:0008344
